# tRNA dihydrouridine synthase activity

Organism: Gallus gallus
Source: Gene Ontology annotations
Aspect: molecular function
Evidence codes: IBA biological aspect of ancestor; IEA electronic annotation

Catalysis of the reaction: a 5,6-dihydrouridine in tRNA + NAD(P)+ = a uridine in tRNA + H+ + NAD(P)H.

Genes annotated directly (4):
- DUS1L (dihydrouridine synthase 1 like): enables, IEA; IBA
- DUS3L (dihydrouridine synthase 3 like): enables, IEA; IBA
- DUS4L (dihydrouridine synthase 4 like): enables, IEA; IBA
- DUS2 (dihydrouridine synthase 2): enables, IEA

Identifier: GO:0017150
Parent terms: is a RNA dihydrouridine synthase activity; is a catalytic activity, acting on a tRNA
Child terms with annotated genes: tRNA-dihydrouridine16 synthase activity (1); tRNA-dihydrouridine17 synthase activity (1); tRNA-dihydrouridine47 synthase activity (1); tRNA-dihydrouridine20a synthase activity (1)
